Gene set: mig-5
Organism: Caenorhabditis elegans
Source: WormEnrichr library PPI Hubs BioGRID 2018
Set type: interaction partners of the named gene

Genes (82):
- aagr-4 (Glycoside hydrolase family 31 N-terminal domain-containing protein)
- abl-1 (F-actin binding domain-containing protein;Tyrosine-protein kinase;Tyrosine-protein kinase abl-1)
- alp-1 (LIM zinc-binding domain-containing protein;PDZ and LIM domain protein Zasp)
- aps-1 (AP complex subunit sigma)
- atz-1 (Protein atz-1)
- axl-1 (Axin-like protein 1)
- B0336.7 (THAP-type domain-containing protein)
- bath-41 (BTB and MATH domain-containing protein 41)
- C16A11.2 (CCDC93 N-terminal domain-containing protein;DUF4200 domain-containing protein)
- C17E7.4 (BZIP domain-containing protein)
- C18B2.5 (G domain-containing protein)
- C34D1.4 (Alpha/beta hydrolase)
- ccep-135 (uncharacterized protein)
- ceh-92 (Homeobox-cysteine loop-homeobox domain-containing protein)
- cpl-1 (Cathepsin L-like)
- crp-1 (Cdc-42 Related Protein)
- cyp-33B1 (CYtochrome P450 family)
- dpff-1 (Zinc finger protein dpff-1)
- dsh-1 (DiSHevelled related)
- dsh-2 (DiSHevelled related)
- eif-2Balpha (Translation initiation factor eIF2B subunit alpha)
- eps-8 (SAM domain-containing protein;SH3 domain-containing protein)
- F01D5.1 (ShKT domain-containing protein)
- F08F8.10 (Nuclear transcription factor Y subunit)
- F09E5.7 (PI31_Prot_N domain-containing protein)
- F14F9.4 (IBR domain-containing protein)
- F36G3.1 (uncharacterized protein)
- F53B3.3 (CLASP_N domain-containing protein)
- F53F10.1 (Coiled-coil domain-containing protein 102A)
- F54D10.7 (Ubiquitin-like domain-containing protein)
- F54D5.15 (ZM domain-containing protein)
- F57G12.2 (C2H2-type domain-containing protein;Spt4 domain-containing protein)
- gei-18 (GEX Interacting protein)
- gei-4 (BZIP domain-containing protein)
- gldi-4 (ZZ-type domain-containing protein)
- ifa-1 (Intermediate filament protein A;Intermediate filament protein ifa-1)
- ifa-4 (Intermediate filament protein ifa-4)
- ilcr-2 (Interleukin cytokine receptor-related protein 2)
- klp-3 (Kinesin-like protein;Kinesin-like protein klp-3)
- lin-36 (Protein lin-36)
- lro-1 (Lysosome-Related Organelle protein)
- M151.7 (BZIP domain-containing protein)
- melo-1 (Periphilin-1 C-terminal domain-containing protein;RRM domain-containing protein)
- mig-5 (Segment polarity protein dishevelled homolog mig-5)
- mlc-2 (Myosin regulatory light chain 2)
- mpk-1 (Mitogen-activated protein kinase mpk-1)
- mspn-1 (Mitochondrial sorting homolog)
- mua-6 (Intermediate filament protein ifa-2)
- ncl-1 (B box-type domain-containing protein;B-box type zinc finger protein ncl-1;RING-type E3 ubiquitin transferase)
- nsf-1 (Vesicle-fusing ATPase)
- nspd-5 (Nematode Specific Peptide family, group D)
- pat-12 (Protein pat-12)
- plk-3 (Serine/threonine-protein kinase plk-3)
- pqn-52 (DUF1080 domain-containing protein)
- pry-1 (Axin-like protein pry-1)
- R06F6.8 (Guanine nucleotide exchange factor subunit R06F6.8)
- rnf-1 (RING-type domain-containing protein)
- rpl-7 (Large ribosomal subunit protein uL30)
- rps-3 (Small ribosomal subunit protein uS3)
- rsp-4 (putative splicing factor, arginine/serine-rich 4)
- sas-6 (Spindle assembly abnormal protein 6)
- sec-16A.1 (Protein transport protein sec-16A.1)
- slfl-5 (Tr-type G domain-containing protein)
- sqst-2 (ZZ-type domain-containing protein)
- ssp-33 (MSP domain-containing protein)
- szy-4 (Suppressor of ZYg-1)
- T26C12.3 (RING-type domain-containing protein)
- tac-1 (Transforming acid coiled-coil-containing protein 1)
- txt-4 (Fungal lipase-type domain-containing protein)
- unc-101 (AP-1 complex subunit mu-1-I;MHD domain-containing protein)
- vps-52 (Vacuolar protein sorting-associated protein 52 homolog)
- W04A8.6 (ANK_REP_REGION domain-containing protein)
- Y38C1AB.7 (Protein containing ALS2cr12 (ALS2CR12) signature)
- Y42A5A.3 (FMRF-Like Peptide)
- Y43H11AL.1 (ING domain-containing protein;PHD-type domain-containing protein)
- Y46G5A.20 (Nuclear receptor domain-containing protein)
- Y77E11A.7 (Dynein heavy chain;Dynein heavy chain 1, axonemal;PHD finger protein 10;SET domain-containing protein)
- ZK849.1 (PDZ domain-containing protein)
- ZK945.8 (PPP1R11/YPI1 family protein)
- ztf-1 (Heterogeneous nuclear ribonucleoprotein C homolog)
- ztf-17 (Zinc finger transcription factor family protein 17)
- zyg-8 (Serine/threonine-protein kinase zyg-8)
